# EXOSC3

Organism: Homo sapiens
Source: Harmonizome dataset NURSA Protein-Protein Interactions
Set type: interacting protein
Association: protein-protein associations by co-occurrence of proteins in complexes recovered using IP-MS
Measurement: protein complex by immuno-precipitation followed by mass spectrometry

exosome component 3. This gene encodes a non-catalytic component of the human exosome, a complex with 3'-5' exoribonuclease activity that plays a role in numerous RNA processing and degradation activities. Related pseudogenes of this gene are found on chromosome 19 and 21. Alternatively spliced transcript variants encoding different isoforms have been described. [provided by RefSeq, Jun 2012] (NCBI Entrez Gene Database, 51010)

Genes (12):
NFYA, ERH, MYL12B, H2BC13, PTBP3, RAB37, CBR1, MTA3, ZFC3H1, HIRA, ACLY, GMNN

Link: http://www.ncbi.nlm.nih.gov/gene/51010
